IL23A (Homo sapiens): relations recorded in MSigDB transcription factor motif sets

IL23A has its expression controlled by CBFA2T2; CBFA2T3; CEBPB; CEBPD; DDIT3; ELK1; ETS2; ETV7; JUN [PMID 18802055, 19592489]; MAZ; NR3C1; RELA [PMID 15583831, 16622035]; RUNX1; SMAD4; SP1; STAT1; TCF3; ZEB1.